microRNA: cfa-miR-8905
Species: Canis lupus familiaris
Database: miRDB v6.0
Method: targets predicted by MirTarget, scored from 50 to 100; a score above 80 is most likely real

Predicted targets, score 80 to 90 (73):
ADAMTS20, ANKS1B, ATP6V0B, BCL2L14, BMP5, C31H21orf91, CAAP1, CBL, CBX5, CHAMP1, CLTC, CRTAC1, CSGALNACT1, DCAF1, DOCK10, EI24, ELAPOR2, EMP2, ENY2, FAM133B, FAM20C, FH, FRMD6, GMCL1, GPC4,
HIVEP2, HS6ST2, HSPA12A, HTR7, IFT70B, INPP4B, INSYN2A, KHDRBS3, KIF3C, KLF5, KPNA1, LOC106557817, LOC487476, LPP, MARCHF6, MCF2L, NSF, NSL1, OSTC, PAN3, PIK3CA, PLEKHA5, POU2F1, PRDM10, PSMD10,
PTGS2, PTPN11, PURG, RAB21, RBPJ, RERE, RGS18, RNF103, RUNX1T1, SAV1, SERF1A, SLC23A1, SP4, SPRED1, SUCLG2, TCAF1, TMEM178A, TVP23B, UBE4B, UBR5, ZBTB14, ZMYND8, ZNF800

Predicted targets, score 90 to 100 (52):
- AGTR1 (angiotensin II receptor type 1)
- AKAP9 (A-kinase anchoring protein 9)
- ANKRD28 (ankyrin repeat domain 28)
- ARID4A (AT-rich interaction domain 4A)
- ATXN1L (ataxin 1 like)
- BCL9 (BCL9 transcription coactivator)
- BORCS6 (BLOC-1 related complex subunit 6)
- CA1 (carbonic anhydrase 1)
- CCDC178 (coiled-coil domain containing 178)
- CCNY (cyclin Y)
- CLDND1 (claudin domain containing 1)
- CNOT6L (CCR4-NOT transcription complex subunit 6 like)
- CSNK1G3 (casein kinase 1 gamma 3)
- DNAJC25 (DnaJ heat shock protein family (Hsp40) member C25)
- DNAL1 (dynein axonemal light chain 1)
- DOCK5 (dedicator of cytokinesis 5)
- FZD4 (frizzled class receptor 4)
- G3BP1 (G3BP stress granule assembly factor 1)
- GRIK2 (glutamate ionotropic receptor kainate type subunit 2)
- HIF1A (hypoxia inducible factor 1 subunit alpha)
- IGFBP3 (insulin like growth factor binding protein 3)
- IKZF2 (IKAROS family zinc finger 2)
- LHX2 (LIM homeobox 2)
- LOC106559928 (uncharacterized LOC106559928)
- LRRC42 (leucine rich repeat containing 42)
- MMD (monocyte to macrophage differentiation associated)
- NEGR1 (neuronal growth regulator 1)
- NFAT5 (nuclear factor of activated T cells 5)
- NSG2 (neuronal vesicle trafficking associated 2)
- ORC2 (origin recognition complex subunit 2)
- PGR (progesterone receptor)
- PIGC (phosphatidylinositol glycan anchor biosynthesis class C)
- POGZ (pogo transposable element derived with ZNF domain)
- QDPR (quinoid dihydropteridine reductase)
- RBM17 (RNA binding motif protein 17)
- RELN (reelin)
- RICTOR (RPTOR independent companion of MTOR complex 2)
- SCRIB (scribble planar cell polarity protein)
- SLC30A5 (solute carrier family 30 member 5)
- SMU1 (SMU1 DNA replication regulator and spliceosomal factor)
- SPOP (speckle type BTB/POZ protein)
- SRP54 (signal recognition particle 54)
- SS18 (SS18 subunit of BAF chromatin remodeling complex)
- ST8SIA4 (ST8 alpha-N-acetyl-neuraminide alpha-2,8-sialyltransferase 4)
- SYDE1 (synapse defective Rho GTPase homolog 1)
- TBX20 (T-box transcription factor 20)
- TMEM248 (transmembrane protein 248)
- TRA2B (transformer 2 beta homolog)
- UGCG (UDP-glucose ceramide glucosyltransferase)
- XCR1 (X-C motif chemokine receptor 1)
- XRN2 (5'-3' exoribonuclease 2)
- ZNF804B (zinc finger protein 804B)

Transcript models since retired from RefSeq, score 80 or more (226):
XM_003433553, XM_003433639, XM_005615335, XM_005615963, XM_005616049, XM_005616936, XM_005617055, XM_005617171, XM_005617172, XM_005617467, XM_005619526, XM_005619829, XM_005620270, XM_005620767, XM_005620768, XM_005620929, XM_005621516, XM_005621517, XM_005621518, XM_005621519, XM_005621553, XM_005621856, XM_005621857, XM_005621858, XM_005622227,
XM_005622228, XM_005622353, XM_005622630, XM_005622918, XM_005622919, XM_005622920, XM_005622922, XM_005622942, XM_005622943, XM_005623180, XM_005623181, XM_005623396, XM_005624136, XM_005624201, XM_005624989, XM_005624991, XM_005626452, XM_005626454, XM_005626455, XM_005626456, XM_005626457, XM_005626458, XM_005626459, XM_005626529, XM_005626705,
XM_005626996, XM_005627964, XM_005627965, XM_005627966, XM_005628746, XM_005629766, XM_005629767, XM_005629768, XM_005629771, XM_005629773, XM_005630707, XM_005632004, XM_005633222, XM_005633300, XM_005633672, XM_005634121, XM_005635191, XM_005635492, XM_005635494, XM_005635495, XM_005635832, XM_005635833, XM_005637142, XM_005637144, XM_005637148,
XM_005638058, XM_005638773, XM_005638775, XM_005639080, XM_005639081, XM_005639082, XM_005639083, XM_005639084, XM_005639085, XM_005639086, XM_005639087, XM_005639088, XM_005639089, XM_005639668, XM_005639818, XM_005639819, XM_005639820, XM_005639821, XM_005640516, XM_005640615, XM_005640827, XM_005641216, XM_014106275, XM_014106462, XM_014106463,
XM_014106464, XM_014106642, XM_014106646, XM_014106969, XM_014106970, XM_014106971, XM_014106972, XM_014106973, XM_014106974, XM_014106975, XM_014106976, XM_014106977, XM_014106978, XM_014106979, XM_014106981, XM_014106982, XM_014106983, XM_014106984, XM_014106985, XM_014107329, XM_014107546, XM_014108583, XM_014108750, XM_014108789, XM_014108895,
XM_014108897, XM_014108914, XM_014108915, XM_014108916, XM_014108917, XM_014108918, XM_014109015, XM_014109022, XM_014109528, XM_014109725, XM_014109946, XM_014110129, XM_014110243, XM_014110369, XM_014110531, XM_014110541, XM_014110934, XM_014110935, XM_014111087, XM_014111089, XM_014111090, XM_014111091, XM_014111592, XM_014111828, XM_014111900,
XM_014111901, XM_014112077, XM_014112650, XM_014112651, XM_014112652, XM_014112653, XM_014112695, XM_014112696, XM_014112697, XM_014113124, XM_014113126, XM_014113128, XM_014113283, XM_014113285, XM_014113449, XM_014113758, XM_014113910, XM_014113911, XM_014114352, XM_014114602, XM_014114603, XM_014114604, XM_014115438, XM_014115492, XM_014115505,
XM_014115545, XM_014115669, XM_014115673, XM_014115674, XM_014115678, XM_014115680, XM_014115683, XM_014115685, XM_014115714, XM_014116314, XM_014117997, XM_014118258, XM_014118645, XM_014118646, XM_014118647, XM_014118693, XM_014118694, XM_014118742, XM_014118971, XM_014119283, XM_014119810, XM_014120065, XM_014120066, XM_014120545, XM_014120578,
XM_014120778, XM_014121557, XM_014121558, XM_014121559, XM_014121560, XM_014121561, XM_014121562, XM_014122069, XM_014122632, XM_532709, XM_533554, XM_535028, XM_535151, XM_536371, XM_536508, XM_538149, XM_539059, XM_539946, XM_544049, XM_544134, XM_544601, XM_547259, XM_548906, XM_845216, XM_859220,
XM_860764
